Phenotype: increased negative regulation of transcription by zinc
Species: Schizosaccharomyces pombe
Database: PomBase single-locus phenotype annotations
Description: A cellular process phenotype observed in the vegetative growth phase of the life cycle in which negative regulation of transcription by zinc occurs to a greater extent than normal. Specific genes that are normally not transcribed in the presence of zinc ions are not derepressed in the mutant under conditions that derepress transcription in wild type cells.
Identifier: FYPO:0007091
Synonyms: increased gene repression in response to zinc; increased negative regulation of transcription by zinc during vegetative growth; increased negative regulation of transcription in response to zinc
Parent terms: is a abnormal negative regulation of transcription during vegetative growth; is a abnormal regulation of transcription by nutrient

Genes whose perturbation gives this phenotype (1):
- loz1 (zf-C2H2 type transcription factor): loz1+GFP (fusion_or_chimera, Overexpression, reporter gene assay) PMID:31515876
